Organism: Homo sapiens
Source: Human Phenotype Ontology gene annotations

Genes in whose patients this phenotype was looked for and not seen (1):
- NHEJ1 : Cernunnos-XLF deficiency (OMIM:611291, 0/3)

Further genes annotated to more specific terms (51):
- AK2 (adenylate kinase 2)
- ATM (ATM serine/threonine kinase)
- ATP6AP2 (ATPase H+ transporting accessory protein 2)
- BLM (BLM RecQ like helicase)
- CASP10 (caspase 10)
- CD3E (CD3 epsilon subunit of T-cell receptor complex)
- CD4 (CD4 molecule)
- CIITA (class II major histocompatibility complex transactivator)
- COPG1 (coat protein complex I subunit gamma 1)
- DEF6 (DEF6 guanine nucleotide exchange factor)
- DIAPH1 (diaphanous related formin 1)
- DOCK8 (dedicator of cytokinesis 8)
- EPG5 (ectopic P-granules 5 autophagy tethering factor)
- EXTL3 (exostosin like glycosyltransferase 3)
- FAS (Fas cell surface death receptor)
- FASLG (Fas ligand)
- FOXN1 (forkhead box N1)
- GUK1 (guanylate kinase 1)
- IKBKB (inhibitor of nuclear factor kappa B kinase subunit beta)
- IL2RG (interleukin 2 receptor subunit gamma)
- IL7R (interleukin 7 receptor)
- IRF4 (interferon regulatory factor 4)
- ITK (IL2 inducible T cell kinase)
- ITPR3 (inositol 1,4,5-trisphosphate receptor type 3)
- IVNS1ABP (influenza virus NS1A binding protein)
- KNSTRN (kinetochore localized astrin (SPAG5) binding protein)
- LAT (linker for activation of T cells)
- LCK (LCK proto-oncogene, Src family tyrosine kinase)
- LCP2 (lymphocyte cytosolic protein 2)
- LEP (leptin)
- LEPR (leptin receptor)
- MAGT1 (magnesium transporter 1)
- MAN2B2 (mannosidase alpha class 2B member 2)
- MYC (MYC proto-oncogene, bHLH transcription factor)
- NHEJ1 (non-homologous end joining factor 1)
- NSMCE3 (NSE3 component of SMC5/6 complex)
- OTULIN (OTU deubiquitinase with linear linkage specificity)
- PGM3 (phosphoglucomutase 3)
- PIK3CD (phosphatidylinositol-4,5-bisphosphate 3-kinase catalytic subunit delta)
- POLD1 (DNA polymerase delta 1, catalytic subunit)
- PTCRA (pre T cell antigen receptor alpha)
- RASGRP1 (RAS guanyl releasing protein 1)
- RFX5 (regulatory factor X5)
- RFXANK (regulatory factor X associated ankyrin containing protein)
- RFXAP (regulatory factor X associated protein)
- SASH3 (SAM and SH3 domain containing 3)
- SEC61A1 (SEC61 translocon subunit alpha 1)
- TOM1 (target of myb1 membrane trafficking protein)
- TOP2B (DNA topoisomerase II beta)
- UNC119 (unc-119 lipid binding chaperone)
- WAS (WASP actin nucleation promoting factor)

Phenotype: Abnormal total CD4+ T cell number
Abnormal increase or decrease of absolute number of helper CD3+CD4+ T cells (either count per volume or percentage of total lymphocytes), compared to a reference range for a given sex and age-group. These are usually measured within the TCR alpha/beta positive population.
Identifier: HP:0025183
Parent terms: is a Abnormal T cell subset number
Child terms with annotated genes: Decreased total CD4+ T cell number (49); Increased CD4+ T cell number (3)
